central region of growth cone
Mus musculus, Gene Ontology annotations

The center of the migrating motile tip of a growing nerve cell axon or dendrite.

Identifier: GO:0090724
Parent terms: is a cellular anatomical structure; part of growth cone
Aspect: cellular component
Evidence codes: IEA electronic annotation; ISO sequence orthology

Genes annotated directly (2):
- Disc1 (disrupted in schizophrenia 1): located in, ISO; IEA
- Pafah1b1 (platelet-activating factor acetylhydrolase, isoform 1b, subunit 1): located in, ISO; IEA

Genes annotated directly: located in, ISO (5):
- Adcy10 (adenylate cyclase 10)
- Cyfip1 (cytoplasmic FMR1 interacting protein 1)
- Kif5a (kinesin family member 5A)
- Ndel1 (nudE neurodevelopment protein 1 like 1)
- Ywhae (tyrosine 3-monooxygenase/tryptophan 5-monooxygenase activation protein, epsilon polypeptide)
